GO term: antibacterial humoral response
Species: Drosophila melanogaster
Database: Gene Ontology annotations
Description: An immune response against bacteria mediated through a body fluid. Examples of this process are the antibacterial humoral responses in Mus musculus and Drosophila melanogaster.
Identifier: GO:0019731
Parent terms: is a antimicrobial humoral response; is a defense response to bacterium
Child terms with annotated genes: male-specific antibacterial humoral response (1); induction of bacterial agglutination (3)
Aspect: biological process
Evidence codes: IBA biological aspect of ancestor; IDA direct assay; IEA electronic annotation; IEP expression pattern; IMP mutant phenotype; ISS sequence or structural similarity; TAS traceable author statement

Genes annotated directly (30):
- 18w (18 wheeler): involved in, IMP PMID:9321392
- Anp (Andropin): involved in, IEA
- AttA (Attacin-A): involved in, IEP PMID:9405661
- AttB (Attacin-B): involved in, IEP PMID:10767526; ISS PMID:10767526
- AttC (Attacin-C): involved in, IDA PMID:9736738
- BaraA1 (Baramicin A1): involved in, IDA PMID:9736738
- BaraA2 (Baramicin A2): involved in, IDA PMID:9736738
- BomBc1 (Bomanin Bicipital 1): involved in, IDA PMID:9736738
- BomS1 (Bomanin Short 1): involved in, IDA PMID:9736738
- BomS2 (Bomanin Short 2): involved in, IDA PMID:9736738
- BomS3 (Bomanin Short 3): involved in, IDA PMID:9736738
- bsk (basket): involved in, IDA PMID:8946915
- CecA1 (Cecropin A1): involved in, IEP PMID:2104802; IDA PMID:2390977; IEP PMID:9405661; IEA; 1 more
- CecA2 (Cecropin A2): involved in, IEP PMID:2104802; IDA PMID:2390977; IEP PMID:9405661; IEA; 1 more
- CecB (Cecropin B): involved in, IEP PMID:2104802; IDA PMID:2390977; IEA; IBA
- CecC (Cecropin C): involved in, IDA PMID:1740152; IEA; IBA
- Def (Defensin): involved in, IEP PMID:8168509; ISS PMID:8168509
- DptA (Diptericin A): involved in, IEP PMID:2125051; IEP PMID:9405661
- Dro (Drosocin): involved in, IEP PMID:9405661; IDA PMID:9736738
- Drs (Drosomycin): involved in, TAS PMID:15032585; IDA PMID:9736738
- Dso1 (Daisho1): involved in, IDA PMID:9736738
- Dso2 (Daisho2): involved in, IDA PMID:9736738
- hep (hemipterous): involved in, IDA PMID:8946915
- IKKbeta (I-kappaB kinase beta): involved in, IMP PMID:11156609
- IM18 (Immune induced molecule 18): involved in, IMP PMID:40925565; IDA PMID:9736738
- imd (immune deficiency): involved in, IMP PMID:7568155; IMP PMID:8861100
- Mtk (Metchnikowin): involved in, IEP PMID:7588819; IEP PMID:9405661; IDA PMID:9736738; IEA
- PGRP-LC (Peptidoglycan recognition protein LC): involved in, IMP PMID:12777387
- PGRP-LF (Peptidoglycan recognition protein LF): involved in, IMP PMID:12777387
- Thor (thor): involved in, IMP PMID:10811906

Further genes annotated to more specific terms (3):
- CG43055 (uncharacterized protein)
- lectin-24A (lectin-24A)
- Lectin-galC1 (Galactose-specific C-type lectin)
